Relations of Homo sapiens TMEM127 in MSigDB transcription factor motif sets, through Pathway Commons

TMEM127 has its expression controlled by E4F1; ELK1; GABPA; GABPB2; MEF2A; PAX4; POU2F1; SP1; TCF3; TFAP2A.